GO term: regulation of heart looping
Species: Homo sapiens
Database: Gene Ontology annotations
Description: Any process that modulates the frequency, rate or extent of heart looping.
Identifier: GO:1901207
Synonyms: regulation of cardiac looping
Parent terms: is a regulation of morphogenesis of an epithelium
Regulates: regulates heart looping
Child terms with annotated genes: negative regulation of heart looping (1)
Aspect: biological process
Evidence codes: IBA biological aspect of ancestor; ISS sequence or structural similarity

Genes annotated directly (1):
- RNF207 (ring finger protein 207): involved in, ISS; IBA

Further genes annotated to more specific terms (1):
TBX2
